Organism: Aspergillus nidulans FGSC A4
Source: Gene Ontology annotations
Aspect: molecular function
Evidence codes: IBA biological aspect of ancestor; IEA electronic annotation

Genes annotated directly (2):
- ANIA_11104 (WASP family protein): enables, IEA
- ANIA_05531 (putative tubulin-specific chaperone): enables, IBA

GO term: alpha-tubulin binding
Binding to the microtubule constituent protein alpha-tubulin.
Identifier: GO:0043014
Synonyms: alpha tubulin binding
Parent terms: is a tubulin binding
